Organism: Mus musculus
Source: miEAA, GO Annotations indirect mature

microRNAs (15):
mmu-miR-148a-3p, mmu-miR-148b-3p, mmu-miR-152-3p, mmu-miR-155-5p, mmu-miR-1960, mmu-miR-1a-3p, mmu-miR-222-3p, mmu-miR-223-3p, mmu-miR-326-3p, mmu-miR-329-3p, mmu-miR-342-3p, mmu-miR-344f-5p, mmu-miR-362-3p, mmu-miR-466i-3p, mmu-miR-541-5p

microRNA set: regulation of extracellular matrix disassembly (GO:0010715)
